ZNF239 (zinc finger protein 239)
Homo sapiens, ChEA3 tissue library, other lower GI

Content: genes co-expressed with the factor in samples of this tissue

Co-expressed genes (300):
NFYB, ARL14EP, SYNCRIP, LZTFL1, IFT80, TIGD7, ZNF781, SRSF10, DCAF17, C18orf54, HDAC2, SET, G2E3, GOPC, TRMT13, ZNF354C, BCLAF1, RNF146, ZBED8, ZFP69, EFCAB7, BBS10, U2SURP, NUDT21, WDR35,
MTX3, EPM2AIP1, DPY19L2, BMI1, ZBTB33, DIMT1, SFPQ, PPWD1, SMIM13, TRNT1, ZNF572, NAP1L1, THOC1, C4orf46, DSCC1, RP3-468K18.6, ZFP1, PURG, DCAF16, CCNJ, RP11-724O16.1, RP11-611L7.2, EIF3EP1, CATSPERE, IPO7,
QKI, BORA, ZNF300, PURB, MBLAC2, PHF6, TCERG1, ZNF770, PRPF40A, KIAA1586, NHS, KCNA2, ZBTB6, SUV39H2, ZDHHC17, AC008914.1, ARL6, SPIN3, ZRANB2, MICU3, ZNF730, RBBP4, B3GALNT1, ZFP69B, ATG4C,
ZNF624, NEDD1, SLC22A16, PMS1, FOXD4L5, TMED10, ABHD10, DPY19L2P1, ABCE1, TTC14, GTF2A1, CTD-2561J22.2, TMEM263, RCBTB2, TRIM60P18, FKTN, BIVM, ZNF146, HMGN1, CGGBP1, FGFR1OP2, GNPDA2, NXT2, ZNF117, SLC25A36,
DDX6, ZNF449, SMARCAD1, PSIP1, SMARCA1, MANEA, CEP85L, MYBL1, POLI, RANBP6, RP11-382D8.3, ZNF670, TRUB1, NAP1L3, NR2C1, RFC3, CEP290, ZBTB26, VPS26A, FANCL, PPAT, RPE, TIA1, IMPACT, FIGNL1,
RFX3, VN1R83P, XPO1, RP11-686D22.3, GXYLT1, ZFP2, TRPC1, RP11-562I5.1, TAS2R20, FXR1, SLC39A10, ERVFRD-3, ZNF878, TAF1A, MSANTD3-TMEFF1, RP11-210N13.1, ELOVL4, FUBP1, RP11-562I5.2, CTD-2623N2.3, DHX36, HECTD2, DCUN1D4, INTS2, PCDHB12,
SOCS4, PUS7, ZNF107, GPR180, POGLUT1, RP13-210D15.8, ZNF726, EIF1AX, CBFB, CCDC82, CYYR1, ACSBG2, YWHAZP4, FAM76B, MSANTD2, RANP4, SPCS3, ANP32E, SMARCA5, SAXO6, VN1R81P, G3BP1, MORF4L1, ETAA1, NIPSNAP3B,
TUBE1, SYCP2, OSTCP1, BNIP3P17, ZNF84, GLMN, RP11-258C19.4, KATNAL1, DPY19L1, SIKE1, ZNF443, UBLCP1, VN1R108P, CPSF6, FAM13B, TAS2R10, EDNRA, RP4-800G7.3, POLE2, WDR5B, PABPC4L, ZNF732, SMC6, ZNF214, CTC-493P15.2,
TMEM123, PCDH19, MIS18BP1, PPP2R5E, DYNLT2, ZHX1, PRKD3, CCDC14, RFXAP, ALKBH8, HNRNPA3, FBXO11, LMAN1, ZNF709, TEX30, TIPRL, CHIC1, HSF2, TMEM167A, BCAS2, PARPBP, POT1, RIMOC1, AP1S2, SEC63,
FMR1, AC069282.6, LIN9, RBAK, RP11-526D8.11, ZNF92, RP11-517P14.7, ZFYVE16, DUS4L, ERGIC2, TOP2B, FAM199X, BTF3L4, ZBED5, UBE2FP3, RAD23B, MAP9, DCAF13, MAK16, ZNF510, WDR36, MZT1, DCK, CNTNAP3P1, ZNF260,
USP1, ZNF25, RP11-478C6.6, SRSF1, RP11-797H7.1, FRS2, RBMS1, GOLT1B, COPS2, MSL2, AACSP1, RP11-458F8.1, CENPI, ST6GAL2, RP11-397J20.1, UBE2Q2, ZBTB41, RBBP9, SGPP1, POLR2KP1, ZNF248, FAR1, TIAL1, PPP6C, TRAPPC13,
RP11-255H23.5, AC073415.2, NUFIP2, CDC7, PCNP, YAP1, RP11-242D8.2, PPM1L, POGLUT3, RP11-110I1.5, EED, CDH12P2, HSPA13, TMEM106B, HLTF, TAS2R14, FERRY3, CASD1, RP11-390G14.1, WDR75, UFM1, RP3-382I10.7, UBE2E1, RBM26, CCNE2
